Organism: Homo sapiens
Source: Orphanet rare diseases and associated genes

Associated genes (1):
- GDF5 (growth differentiation factor 5): disease-causing germline mutation(s) (loss of function), PMID:8589725

Disease: Acromesomelic dysplasia, Hunter-Thompson type
A rare autosomal recessive acromesomelic dysplasia characterized by severe dwarfism (adult height approximately 120 cm) with abnormalities limited to the limbs (affecting the lower limbs more than upper limbs, with middle and distal segments being the most affected), severe shortening, absence or fusion of tubular bones of hands and feet and large joint dislocations. As seen in acromesomelic dysplasia, Grebe type and acromesomelic dysplasia, Maroteaux type, facial features and intelligence are normal.
Identifier: ORPHA:968
Parent terms: is a Acromesomelic dysplasia
